Organism: Homo sapiens
Source: Harmonizome dataset HMDB Metabolites of Enzymes
Set type: metabolite
Association: protein-metabolite associations by manual literature curation
Measurement: association by literature curation

Genes (34):
APOA1, APOA4, APOA5, APOB, APOC3, APOE, CD36, CEL, CES1, CETP, CPT1A, CPT1B, CPT2, DGAT1, DGAT2, LIPA, LIPC, LIPE, LIPF, LIPG, LPL, MGLL, MOGAT1, MOGAT2, MOGAT3,
MTTP, P4HB, PLB1, PNLIP, PNLIPRP1, PNLIPRP2, PNPLA3, PNPLA4, SLC27A1

Gene set: TG(20:1(11Z)/20:2n6/22:5(4Z,7Z,10Z,13Z,16Z))
Link: http://www.hmdb.ca/metabolites/HMDB50634
